Organism: Drosophila melanogaster
Source: FlyBase metabolic pathways

Members (10):
CG3626, CG9396, CG9399, Dld, Mpc1, muc, Pdha, Pdhb, Pdk, Pdp

Pathway: Pyruvate decarboxylation to acetyl-coa (PYRCOA)
Identifier: FBgg0002113
Parent terms: subgroup of Energy metabolism (ENERM)
